microRNA set: CDKN1B
Species: Homo sapiens
Database: miEAA, NPInter precursor

microRNAs (4):
hsa-mir-148a, hsa-mir-1260b, hsa-mir-448, hsa-mir-148b
